# glucose transporter type 1 deficiency syndrome 2

Organism: Homo sapiens
Source: Rat Genome Database disease ontology annotations
Evidence codes: IAGP association of genotype and phenotype

A dystonia characterized by paroxysmal exercise-induced dyskinesia involving transient abnormal involuntary movements in the exercised limbs that has material basis in heterozygous mutation in the SLC2A1 gene on chromosome 1p34.

Genes annotated directly (2):
- SLC2A1 (solute carrier family 2 member 1): IAGP from ClinVar; IAGP from OMIM; IAGP from ClinVar PMID:10227690; 16 more
- TBC1D24 (TBC1 domain family member 24): IAGP from ClinVar PMID:25741868

Identifier: DOID:0090045
Synonyms: childhood-onset GLUT1 deficiency syndrome 2; dystonia 18; DYT18; GLUT1 deficiency syndrome 2; GLUT1DS2; PAROXYSMAL EXERCISE-INDUCED DYSKINESIA WITH OR WITHOUT EPILEPSY AND/OR HEMOLYTIC ANEMIA
Parent terms: is a autosomal dominant disease; is a glucose transporter type 1 deficiency syndrome; is a dystonia
